# CSF1R (colony stimulating factor 1 receptor)

Organism: Homo sapiens
Source: KEA3, STRING library
Content: functional partners from STRING

Associated proteins (1821):
A1BG-AS1, AARS2, ABCA1, ABCA10, ABCA6, ABCA8, ABCA9, ABCB1, ABCB5, ABCG1, ABCG2, ABCG4, ABCG5, ABI3, ABL1, ABL2, ACE, ACKR2, ACKR3, ACP5, ACSL1, ACSL5, ACTA2, ACTB, ACTG1,
ACVR2A, ACVRL1, ADAM17, ADAM28, ADAM8, ADAM9, ADAMDEC1, ADAP2, ADCY4, ADGRA2, ADGRA3, ADGRE1, ADGRE2, ADGRE3, ADGRE5, ADGRL4, ADIPOQ, ADIRF, ADORA2A, ADORA3, ADRB2, AFDN, AGER, AGO2, AGRN,
AGTR1, AIF1, AKR1C3, AKT1, AKT3, ALB, ALCAM, ALDH1A1, ALDH2, ALK, ALOX5, ALOX5AP, ALPG, ALPI, ALPL, ALPP, ALX3, AMBP, ANGPT1, ANGPT2, ANGPT4, ANGPTL3, ANOS1, ANPEP, ANXA1,
ANXA2, ANXA5, ANXA6, AOAH, AOX1, APBB1IP, APOA1, APOA2, APOA5, APOB, APOBR, APOC1, APOC2, APOC3, APOD, APOE, APOF, APOH, APOL1, APOL3, APOM, APP, APPL1, AQP1, AQP9,
AR, ARAF, AREG, ARG1, ARHGAP15, ARHGAP25, ARHGAP27, ARHGAP30, ARHGAP35, ARHGAP4, ARHGAP5, ARHGAP9, ARHGDIB, ARHGEF9, ARL11, ARSB, ARSI, ARSJ, ASGR2, ASPN, ASXL1, ATF3, ATM, ATP2B3, ATP6V0D2,
ATP8B4, AXIN2, AXL, B2M, B3GALT5, BACE1, BANK1, BATF, BATF2, BATF3, BCAR1, BCHE, BCL11A, BCL2A1, BCL2L1, BCL2L10, BCL2L11, BCL6, BCL6B, BCO2, BCR, BDNF, BGLAP, BGN, BHLHE22,
BIN2, BIRC2, BLK, BLNK, BMAL1, BMI1, BMP2, BMP3, BMP4, BMP7, BMPR1A, BMPR2, BNC1, BNC2, BOC, BPI, BRCA1, BRCA2, BST2, BTK, BTLA, C1orf162, C1QA, C1QB, C1QC,
C1QL2, C1S, C3, C3AR1, C5AR1, CA2, CACNG2, CADM1, CADM3, CADM4, CALCA, CALCR, CALR, CAMP, CAPG, CAPNS1, CARD11, CARD9, CARM1, CASP1, CASP3, CASP5, CASP7, CASP8, CASP9,
CAT, CAV1, CAVIN1, CBFA2T3, CBFB, CBL, CBLB, CBLC, CBX7, CCAR1, CCDC6, CCK, CCL1, CCL11, CCL13, CCL14, CCL17, CCL18, CCL19, CCL2, CCL20, CCL21, CCL22, CCL23, CCL24,
CCL3, CCL3L3, CCL4, CCL5, CCL7, CCL8, CCN2, CCNA2, CCNB1, CCND1, CCND3, CCR1, CCR2, CCR3, CCR4, CCR5, CCR6, CCR7, CCR8, CCR9, CCRL2, CD101, CD14, CD163, CD180,
CD19, CD1A, CD1B, CD1C, CD1D, CD1E, CD2, CD200, CD200R1, CD207, CD209, CD22, CD226, CD24, CD244, CD247, CD27, CD274, CD276, CD28, CD300A, CD300C, CD300E, CD300LB, CD300LF,
CD302, CD33, CD34, CD36, CD38, CD3D, CD3E, CD3G, CD4, CD40, CD40LG, CD44, CD47, CD48, CD5, CD52, CD53, CD5L, CD63, CD68, CD69, CD7, CD70, CD72, CD74,
CD79A, CD79B, CD80, CD81, CD83, CD84, CD86, CD8A, CD9, CD93, CD99, CDC25C, CDC42, CDH1, CDH17, CDH5, CDHR1, CDK1, CDKN1A, CDKN1B, CDKN2A, CDKN3, CDX1, CDX2, CDX4,
CEACAM4, CEACAM8, CEBPA, CEBPB, CEBPD, CEBPE, CETP, CFD, CFH, CFLAR, CFP, CHI3L1, CHIC2, CHIT1, CHMP2B, CIDEB, CIITA, CILP, CIRSR, CISH, CLCN7, CLDN4, CLDN5, CLEC10A, CLEC11A,
CLEC12A, CLEC12B, CLEC14A, CLEC17A, CLEC1A, CLEC1B, CLEC2B, CLEC3A, CLEC3B, CLEC4A, CLEC4C, CLEC4D, CLEC4E, CLEC4F, CLEC4G, CLEC5A, CLEC6A, CLEC7A, CLEC9A, CLECL1, CLNK, CLOCK, CLPS, CLU, CMKLR1,
CNIH2, CNIH3, CNOT8, COG2, COL18A1, COL1A1, COL1A2, COL2A1, COL3A1, COL6A1, COL6A3, COL6A6, COL8A2, COL9A1, COPZ1, COPZ2, CORO1A, COX7A1, CPA3, CPA5, CPXM2, CR1, CR1L, CR2, CREB1,
CREB3, CREB3L2, CREBBP, CRH, CRK, CRKL, CRLF2, CRP, CRX, CSF1, CSF2, CSF2RA, CSF2RB, CSF3, CSF3R, CSK, CST3, CST7, CSTA, CTBP1, CTCF, CTLA4, CTNNB1, CTNND1, CTNND2,
CTRL, CTSB, CTSC, CTSD, CTSG, CTSH, CTSK, CTSS, CTSZ, CTTN, CUX1, CX3CL1, CX3CR1, CXADR, CXCL1, CXCL10, CXCL11, CXCL12, CXCL13, CXCL14, CXCL16, CXCL2, CXCL5, CXCL8, CXCL9,
CXCR1, CXCR2, CXCR3, CXCR4, CXCR5, CXCR6, CYBA, CYBB, CYP11A1, CYP11B1, CYP11B2, CYP17A1, CYP19A1, CYP21A2, CYP27A1, CYP3A4, CYP46A1, CYP7A1, CYRIA, CYTH4, CYTIP, DAB2, DCBLD2, DCN, DCSTAMP,
DCT, DDR1, DDR2, DDX41, DDX53, DECR1, DEDD2, DEFB1, DICER1, DKK1, DLL1, DLL4, DNAAF11, DNALI1, DNASE1, DNMT1, DNMT3A, DNTT, DOCK1, DOCK10, DOCK2, DOCK3, DOCK4, DOCK5, DOCK8,
DOCK9, DOK1, DOK2, DOK3, DOK4, DOK5, DOK6, DPEP2, DPP4, DRD1, DRD2, DRD3, DRD4, DRD5, DUSP1, DUSP6, DUXA, DYSF, EBF1, ECM2, ECT2L, EDN1, EDNRB, EEF1D, EFNA1,
EFNA2, EFNA3, EFNA4, EFNA5, EFNB1, EFNB2, EFNB3, EGF, EGFLAM, EGFR, EGR1, EGR2, ELANE, ELMO1, ELN, EMCN, EMILIN2, ENG, ENTHD1, ENTPD1, EOMES, EP300, EPAS1, EPCAM, EPHA1,
EPHA2, EPHA3, EPHA4, EPHA7, EPHB1, EPHB3, EPHB4, EPHB6, EPN1, EPN2, EPN3, EPO, EPOR, EPS15, ERBB2, ERBB3, ERBB4, EREG, ERVW-1, ESAM, ESCO1, ESR1, ESR2, ESRRG, ETS1,
ETS2, ETV1, ETV6, EVA1B, EVI2A, EVI2B, EVPL, EWSR1, EXOSC8, EYS, EZH2, F13A1, F2, F3, FABP4, FAS, FASLG, FAU, FBL, FBLN5, FBXW7, FCER1A, FCER1G, FCER2, FCGR1A,
FCGR1BP, FCGR2A, FCGR2B, FCGR3A, FCGR3B, FCGRT, FCN1, FCRL6, FER, FERMT3, FES, FGD2, FGF1, FGF10, FGF11, FGF12, FGF13, FGF14, FGF16, FGF17, FGF18, FGF19, FGF2, FGF20, FGF21,
FGF22, FGF23, FGF3, FGF4, FGF5, FGF6, FGF7, FGF8, FGF9, FGFR1, FGFR1OP2, FGFR2, FGFR3, FGL2, FGR, FIP1L1, FIZ1, FKBP1A, FKBP5, FLI1, FLRT3, FLT1, FLT3, FLT3LG, FLT4,
FMN1, FMNL1, FMNL2, FMNL3, FMOD, FN1, FNDC1, FOLR2, FOS, FOSL2, FOXA1, FOXG1, FOXJ1, FOXO1, FOXP1, FOXP2, FOXP3, FPR1, FPR2, FPR3, FRK, FRS2, FRS3, FRY, FUS,
FUT4, FUT7, FYB1, FYN, G6PC1, GAB2, GAB3, GABARAP, GABARAPL1, GABARAPL2, GABRA1, GABRG2, GABRR3, GAK, GAL3ST1, GAPDH, GAPT, GARS1, GAS6, GAS7, GATA1, GATA2, GATA3, GATA6, GBP1,
GBP2, GBP4, GBP5, GCG, GCH1, GDF15, GDNF, GFAP, GFI1, GFI1B, GFRA1, GGT1, GGT2P, GGTLC3, GIMAP1, GIMAP4, GIMAP5, GIMAP6, GIMAP7, GIMAP8, GLI1, GLMN, GLRA1, GLRB, GMFB,
GMFG, GMPS, GNA11, GNA15, GNAQ, GNAS, GNLY, GNRH1, GNRHR, GP1BA, GP9, GPHN, GPNMB, GPR17, GPR183, GPR34, GPR65, GPR84, GPS2, GPSM3, GPT, GPX3, GRAP, GRAP2, GRAPL,
GRB2, GRIA1, GRIA2, GRIA3, GRIA4, GRIK2, GRN, GSR, GSX2, GTF2I, GUCY1A1, GYPA, GYPC, GZMA, GZMB, GZMH, GZMK, H2BC21, H3-7, HAPLN2, HAVCR1, HAVCR2, HBB, HBEGF, HCAR2,
HCK, HCLS1, HCST, HDLBP, HEY1, HGF, HHEX, HIF1A, HK1, HK2, HK3, HLA-DMA, HLA-DMB, HLA-DPA1, HLA-DPB1, HLA-DQA1, HLA-DQB1, HLA-DQB2, HLA-DRA, HLA-DRB1, HLA-DRB5, HMCN1, HMCN2, HMGB1, HMGB2,
HMGCR, HMOX1, HMOX2, HNF4A, HOPX, HOXA7, HOXA9, HOXB4, HOXB6, HP, HPGDS, HPR, HPRT1, HRAS, HRC, HRG, HSD11B2, HSD17B6, HSP90AA1, HSPA1A, HSPBAP1, HSPG2, HTATIP2, HTR1A, HTT,
IBSP, ICAM1, ICAM2, ICOSLG, ID1, ID2, IDH1, IDH2, IDO1, IFI30, IFNA1, IFNAR1, IFNB1, IFNG, IFNGR1, IFNGR2, IFT88, IGDCC3, IGF1, IGF1R, IGF2, IGFBP1, IGFBP2, IGFBP7, IGFBPL1,
IGHV4-38-2, IGLL5, IGSF11, IGSF3, IGSF6, IGSF8, IKBKG, IKZF1, IL10, IL10RA, IL10RB, IL11, IL12A, IL12B, IL13, IL13RA1, IL15, IL15RA, IL16, IL17A, IL17RA, IL18, IL1A, IL1B, IL1R1,
IL1R2, IL1RN, IL2, IL21, IL23R, IL2RA, IL2RB, IL2RG, IL3, IL33, IL34, IL3RA, IL4, IL4R, IL5, IL5RA, IL6, IL6R, IL6ST, IL7, IL7R, IL9, INPP5D, INPPL1, INS,
INSR, INSRR, IRAG1, IRAG2, IRAK1, IRAK3, IRF1, IRF2, IRF4, IRF5, IRF6, IRF7, IRF8, IRF9, IRS1, ISG15, ISLR, ITGA2, ITGA2B, ITGA4, ITGA9, ITGAD, ITGAE, ITGAL, ITGAM,
ITGAV, ITGAX, ITGB1, ITGB2, ITGB3, ITGB6, ITGB7, ITGB8, ITIH4, ITK, ITPKA, ITPKB, ITPKC, JAG1, JAK1, JAK2, JAK3, JAML, JARID2, JCHAIN, JDP2, JUN, JUNB, KAT2B, KAT5,
KAT6A, KCNJ13, KCNMB1, KCNQ1, KCTD12, KDR, KIT, KITLG, KL, KLB, KLF1, KLF2, KLF3, KLF4, KLHDC10, KLHDC8B, KLHL6, KLRB1, KLRD1, KLRF1, KLRK1, KMT2A, KRAS, LAG3, LAIR1,
LAMC2, LAMP1, LAPTM5, LARS1, LBP, LCAT, LCK, LCN2, LCP1, LCP2, LCT, LCTL, LDLR, LEP, LEPR, LGALS3, LGALS4, LGALS9, LGMN, LGR5, LIF, LIFR, LILRA1, LILRA4, LILRB1,
LILRB2, LILRB3, LILRB4, LILRB5, LINGO3, LIPA, LIPC, LIPG, LMO2, LOC102724560, LOX, LPA, LPL, LPXN, LRG1, LRIT1, LRIT3, LRP1, LRP5, LRP8, LRRC25, LRRC32, LRRC4, LRRC4C, LRRK1,
LRRK2, LSM5, LSP1, LST1, LTB, LTB4R, LTF, LTK, LUM, LY75, LY75-CD302, LY86, LY9, LY96, LYL1, LYN, LYST, LYVE1, LYZ, LYZL1, LYZL2, MADCAM1, MAEA, MAF, MAFB,
MAG, MAOA, MAP1LC3A, MAP1LC3B, MAP1LC3B2, MAP1LC3C, MAP2K1, MAP2K7, MAP3K5, MAPK1, MAPK10, MAPK14, MAPK3, MAPK8, MAPK9, MAPT, MARCHF1, MARCO, MATK, MBL2, MBP, MC1R, MCAM, MCCC1, MCEMP1,
MCL1, MDM2, MECOM, MEF2A, MEF2C, MEIS1, MERTK, MET, MFGE8, MGAM, MGP, MIF, MITF, MKI67, MKLN1, MKNK1, MKNK2, MLH1, MLLT3, MME, MMP1, MMP12, MMP13, MMP14, MMP19,
MMP2, MMP3, MMP7, MMP8, MMP9, MNDA, MOG, MPEG1, MPL, MPO, MPZL1, MRC1, MRPL4, MS4A14, MS4A4A, MS4A6A, MS4A7, MSR1, MST1R, MTOR, MTSS1, MTTP, MUC1, MUSK, MX1,
MXRA8, MYB, MYC, MYCL, MYCN, MYD88, MYF5, MYH11, MYO18A, MYO1E, MYO1F, MYO1G, MYOD1, MYOG, MZF1, NAALADL1, NAIP, NAMPT, NANOG, NCAM1, NCCRP1, NCF1, NCF2, NCF4, NCK1,
NCK2, NCKAP1L, NCOA1, NCOA2, NCOA3, NCOR1, NCR1, NDST1, NDST2, NECTIN2, NEDD8, NEDD8-MDP1, NES, NEURL1, NF1, NF2, NFAM1, NFATC1, NFATC2, NFIA, NFIB, NFIC, NFIL3, NFIX, NFKB1,
NFKB2, NFKBIA, NGF, NGFR, NKG7, NLRC4, NLRC5, NLRP1, NLRP3, NME1, NME5, NME8, NMUR1, NOD2, NOLC1, NOP56, NOS2, NOS3, NOTCH1, NOTCH2, NOTCH3, NOTCH4, NOX1, NPC1L1, NPL,
NPM1, NR1H3, NR3C1, NR4A1, NRAS, NRL, NRP1, NRP2, NRROS, NT5C1A, NT5C1B, NT5E, NTF3, NTF4, NTN1, NTN3, NTN5, NTNG1, NTNG2, NTRK1, NTRK2, NTRK3, NUDT9, OASL, OCA2,
OCSTAMP, OFD1, OGN, OLFML2B, OLFML3, OLR1, OMD, OMG, OR10D3, OR51Q1, OSCAR, OSM, OSMR, P2RX1, P2RX4, P2RX7, P2RY12, P2RY13, P2RY14, P2RY6, P2RY8, PAFAH1B1, PARK7, PARP10, PARP14,
PARVG, PAX1, PAX3, PAX5, PAX7, PCBD1, PCDH7, PCK2, PDCD1, PDCD1LG2, PDE5A, PDF, PDGFA, PDGFB, PDGFC, PDGFD, PDGFRB, PDPN, PECAM1, PEPD, PF4, PGF, PGR, PI15, PI16,
PI3, PICALM, PIGR, PIK3AP1, PIK3CA, PIK3CB, PIK3CD, PIK3CG, PIK3R1, PIK3R2, PIK3R5, PIK3R6, PILRA, PINK1, PLA2G1B, PLA2G7, PLAT, PLAU, PLB1, PLBD1, PLCB1, PLCB2, PLCB3, PLCB4, PLCD1,
PLCD3, PLCD4, PLCE1, PLCG1, PLCG2, PLCH1, PLCH2, PLCL1, PLCL2, PLCZ1, PLD3, PLD4, PLEK, PLEKHM1, PLEKHO2, PLG, PLS1, PLS3, PLTP, PLVAP, PLXDC1, PLXDC2, PLXNA1, PLXNC1, PLXND1,
PMEL, PML, PNP, PODN, POLB, POLD1, POMC, PON1, PON2, PON3, POR, POSTN, POTEF, POU5F1, PPARG, PPARGC1A, PPARGC1B, PPBP, PPL, PRAM1, PRDX1, PREB, PRELP, PRF1, PRL,
PROK2, PROM1, PRR33, PRRX1, PRSS3, PRTN3, PSEN1, PSEN2, PSMA7, PSTPIP1, PSTPIP2, PTAFR, PTCH1, PTCRA, PTEN, PTGDS, PTGER4, PTGFRN, PTGS1, PTGS2, PTH, PTHLH, PTK2, PTK2B, PTK6,
PTK7, PTN, PTPN1, PTPN11, PTPN12, PTPN18, PTPN2, PTPN22, PTPN6, PTPRB, PTPRC, PTPRE, PTPRJ, PTPRO, PTPRQ, PTPRU, PTPRZ1, PVR, PXN, RABEP1, RAC1, RAC2, RAC3, RAD23A, RAD23B,
RAF1, RAG1, RAG2, RARA, RASA1, RASAL3, RASGRP2, RASSF4, RBFOX3, RBM10, RBM6, RBP4, RBPJ, RCSD1, REG1A, REG4, REL, RELA, RELB, REM1, REN, RET, RETN, RETNLB, RFLNB,
RFX2, RGCC, RGS1, RGS18, RGS5, RHO, RHOA, RHOB, RHOBTB1, RHOBTB2, RHOC, RHOD, RHOF, RHOG, RHOH, RHOJ, RHOQ, RHOU, RHOV, RIGI, RIN3, RIPK1, RIPK3, RNASE1, RNASE2,
RNASE6, RND1, RND2, RND3, ROBO1, ROBO2, ROBO3, ROBO4, ROCK1, ROR1, ROR2, RORA, ROS1, RPL13A, RPL28, RPL7, RPS14, RPS27A, RPS6, RPS6KB2, RPTOR, RUNX1, RUNX1T1, RUNX2, RUNX3,
RXFP2, RXRA, S100A12, S100A4, S100A8, S100A9, S100B, S1PR1, S1PR3, S1PR4, S1PR5, SAA1, SALL1, SASH3, SATB1, SCARB1, SCARB2, SDC1, SECISBP2L, SELE, SELL, SELP, SELPLG, SEMA3A, SEMA4A,
SEMA4D, SEMA4F, SERPINA1, SERPINB2, SERPINE1, SERPING1, SETBP1, SETDB1, SFRP4, SH2B1, SH2B2, SH2B3, SH3D19, SHC1, SHC2, SHC3, SHC4, SHF, SHH, SIGLEC1, SIGLEC10, SIGLEC14, SIGLEC5, SIGLEC7, SIGLEC9,
SIN3A, SIRPA, SIRPB1, SIRPB2, SIRT1, SLA, SLA2, SLAMF1, SLAMF8, SLC11A1, SLC11A2, SLC15A3, SLC1A3, SLC24A4, SLC24A5, SLC26A2, SLC31A2, SLC46A2, SLC49A3, SLC4A1, SLC6A4, SLC6A5, SLC6A7, SLC7A7, SLC8B1,
SLC9A9, SLCO2B1, SLK, SMAD2, SMAD3, SMAD4, SMAD5, SMARCA4, SMARCB1, SMO, SMOC2, SMUG1, SNAI2, SNCA, SNX15, SNX20, SOCS1, SOCS2, SOCS3, SOD1, SOD2, SOS1, SOST, SOX10, SOX2,
SOX9, SP1, SP3, SP7, SPARC, SPI1, SPIB, SPIC, SPINK5, SPN, SPON1, SPP1, SPR, SPRY1, SPRY2, SPRY3, SPRY4, SPTA1, SRC, SREBF2, SRGN, SRRM1, STAB1, STAG2, STAM,
STAP1, STAP2, STAT1, STAT2, STAT3, STAT4, STAT5A, STAT5B, STAT6, STK11, SUCLG1, SUCLG2, SYK, SYNPO, SYNPO2, TAF4, TAGAP, TAL1, TBK1, TBL1X, TBP, TBPL1, TBX1, TBX15, TBX18,
TBX21, TBXAS1, TCEA1, TCF12, TCF3, TCF4, TCIRG1, TCOF1, TEK, TERT, TESPA1, TET2, TFB2M, TFEB, TFEC, TFPI2, TFRC, TG, TGFA, TGFB1, TGFB2, TGFB3, TGFBI, TGFBR1, TGFBR2,
TGM2, THBD, THBS1, THEMIS2, THOC5, THPO, THRA, THY1, TICAM1, TIE1, TIFAB, TIGIT, TIMD4, TIMP1, TIMP3, TIPE2, TIRAP, TK1, TLE1, TLE2, TLE5, TLN1, TLR1, TLR10, TLR2,
TLR3, TLR4, TLR5, TLR6, TLR7, TLR8, TLR9, TM4SF5, TMEM119, TMEM176A, TMEM176B, TMEM184B, TMEM204, TMEM64, TNF, TNFAIP2, TNFRSF10A, TNFRSF10B, TNFRSF11A, TNFRSF11B, TNFRSF13B, TNFRSF14, TNFRSF18, TNFRSF1A, TNFRSF1B,
TNFRSF4, TNFRSF8, TNFRSF9, TNFSF10, TNFSF11, TNFSF12, TNFSF13, TNFSF13B, TNFSF4, TNFSF8, TNFSF9, TNIP1, TNS1, TP53, TPM1, TRAF1, TRAF3, TRAF6, TRAF7, TREM1, TREM2, TREML1, TREML4, TRIM22, TRIM62,
TRIP11, TRPM2, TRPV2, TSLP, TSPAN13, TSPO, TTN, TUBA3C, TUBA3D, TUBA4A, TUBB4A, TWIST1, TXN, TXNIP, TYK2, TYMP, TYRO3, TYROBP, UBB, UBBP4, UBC, UBD, UBL4A, UBL4B, UBL7,
UBQLN1, UBQLN2, UBQLN3, UBQLN4, UBQLNL, UBTF, UCP1, UNC93B1, USF1, USH2A, USHBP1, UTS2R, VASP, VAV1, VAV2, VAV3, VCAM1, VCAN, VCL, VDR, VEGFA, VEGFB, VEGFC, VEGFD, VIM,
VLDLR, VPREB1, VSIG4, VSIR, VSTM4, VTCN1, VTN, VWA1, VWA7, VWF, WAS, WASL, WDFY2, WDFY4, WDR46, WDTC1, WNT1, WNT2, WNT3A, WNT5A, WNT7B, WT1, XCL1, XCL2, XCR1,
XDH, XIAP, YBX1, YES1, YTHDF2, ZAP70, ZBTB16, ZBTB46, ZEB1, ZEB2, ZFAND4, ZFP36, ZFPM1, ZFPM2, ZMYM2, ZNF148, ZNF366, ZNF687, ZNF831, ZRANB3, ZYX
